# adult cerebrum

Organism: Drosophila melanogaster
Source: Alliance of Genome Resources curated wild-type expression
Further genes annotated only to more specific terms: 460

The cerebral ganglion, minus the optic lobes. It includes part of the protocerebrum (without the optic lobes), the deutocerebrum and the tritocerebrum.

Genes expressed here (8):
- bond (james bond): (adult stage, in situ reporter) PMID:26369287
- cry (cryptochrome): (adult stage, in situ reporter) PMID:28781048
- natalisin (natalisin): (adult stage, in situ reporter) PMID:23980168; (adult stage, RNA in situ) PMID:23980168
- nrv2 (nervana 2): (adult stage, in situ reporter) PMID:19428365
- Octbeta3R (Octopamine beta3 receptor): (adult stage, in situ reporter) PMID:25743690
- pain (painless): (adult stage, in situ reporter) PMID:17081265
- scro (scarecrow): (pupal stage, RNA in situ) PMID:31950355; (adult stage, RNA in situ) PMID:31950355
- VGAT (Vesicular GABA Transporter): (adult stage, immunohistochemistry) PMID:20435823

Identifier: FBbt:00007050
Parent terms: is a ganglion; part of adult central brain; part of adult cerebral ganglion
Child terms with annotated genes: adult central complex (213); adult mushroom body (222); cell body rind of adult mushroom body calyx (1); adult deutocerebrum (207); adult tritocerebrum (19); lateral complex (32); ventromedial neuropils (7); inferior neuropils (11); ventrolateral neuropils (31); superior neuropils (34); adult periesophageal neuropils (28)
